A2780
Homo sapiens, Enrichr library DepMap WG CRISPR Screens Sanger CellLines 2019

Set type: genes whose CRISPR knockout reduces the fitness of a cancer cell line
Resource: https://depmap.org/

Genes (527):
AARS2 ABLIM1 ACAP2 ACER1 ACIN1 ACSL5 ACTB ACTR1A ACTR5 ADAP2 ADAR ADAT3 ADGRE1 AFF4 AIFM1 AIRIM AK4 AKR1D1 ALCAM ALDOC ALG10B ALG13 ALG6 AMDHD2 ANG
ANGPTL5 ANLN ANXA1 AP1G1 AP1S2 APIP ARHGAP19 ARL4A ARMC5 ASH2L ATG9A ATL2 ATOX1 ATP1B3 ATP23 ATP5F1B ATP5F1C ATP5IF1 ATP5MJ ATP5PB ATP5PD ATP5PF ATP5PO B4GALT4 BAP1
BCS1L BECN1 BGLAP BLOC1S6 BMPR1A BOLA3 BRAP BRAT1 BRD7 BRMS1L BTC BTF3 C12orf75 C19orf53 C2orf76 C6orf47 CA11 CCAR1 CCDC137 CCDC86 CD48 CDAN1 CDIN1 CDIPT CDK2
CDK4 CDS2 CEND1 CENPH CEP55 CFI CFLAR CHCHD2 CHD1 CHMP5 CIAO2A CIRSR CKS2 CLGN CMC1 CMTR1 COA5 COG3 COMMD4 COQ2 COQ4 COX4I1 COX5A COX6C COX7C
CRIPTO CSNK2A1 CSTF1 CTAGE9 CTBP2 CWF19L2 DAP DARS2 DCLRE1B DCP2 DCUN1D5 DDX17 DDX51 DEFB108B DEFB129 DENND10 DHPS DHX30 DHX33 DIS3 DMAC2 DNAJA1 DNAJC11 DNAJC19 DNLZ
DNM1L DOHH DPAGT1 DPP4 DPPA3 DPY30 DROSHA DSTYK EED EEF1G EFNA3 ELP2 ELP5 ELP6 ENSA EPM2A ERGIC2 ERLN ETFRF1 EXOC4 FAM133B FAM171B FAM25A FARS2 FBXW10B
FDX1 FDXR FERMT2 FGG FNTB FTSJ3 GABPB1 GADD45GIP1 GATB GCSH GET1 GET3 GET4 GFER GFM1 GIPC3 GLRX5 GNB1L GNG4 GNPAT GOLT1B GPHRA GPHRB GRXCR2 GSTM1
GTF2H4 GTF2IRD2B GTF3C3 GTF3C5 H2AC4 H2BC18 H3C15 H4C14 HAPSTR1 HELLS HNRNPA1 HNRNPA2B1 HNRNPF HSCB HSD17B12 HSF2 HSP90AB1 HSPD1 HUS1 HYOU1 IFNA1 IFNA21 INTS5 IPO7 IPPK
IQCC ISCA2 ITGAV KANSL1 KCNAB1 KDM5A KDSR KIAA1143 KIF20A KLRC2 KNTC1 KRT8 KRT83 KRT86 KRTAP4-4 KRTAP5-8 KRTCAP2 KTI12 LAGE3 LDB1 LENG8 LGALS9 LGALS9C LIAS LIMS1
LPA LRPPRC LRRC1 LSM10 MANF MAP1LC3B MAP3K7 MARCHF5 MBTPS1 MCCD1 MCMBP MCPH1 MCTS1 MDM2 MDM4 MEMO1 METAP1 METTL15 METTL17 MFSD11 MIA2 MIB1 MIS18A MIS18BP1 MITD1
MMS19 MNAT1 MPHOSPH6 MPHOSPH8 MPPE1 MRGBP MRM2 MRPL10 MRPL13 MRPL14 MRPL16 MRPL17 MRPL21 MRPL27 MRPL28 MRPL3 MRPL32 MRPL41 MRPL43 MRPL44 MRPL45 MRPL54 MRPL55 MRPL57 MRPS11
MRPS12 MRPS16 MRPS18A MRPS18C MRPS25 MRPS26 MRPS27 MRPS31 MRPS33 MRPS34 MRPS35 MRPS5 MRPS6 MRPS7 MSH2 MSTO1 MT1A MT1B MT1H MT1M MTCH2 MTERF3 MTFMT MTG2 MTRF1
MVD MYBL2 NAA25 NAA30 NABP2 NAMPT NARS2 NDC1 NDOR1 NDRG3 NDUFA1 NDUFA11 NDUFA13 NDUFA3 NDUFA5 NDUFAB1 NDUFAF1 NDUFAF8 NDUFB7 NDUFS1 NDUFS8 NDUFV1 NELFE NFU1 NFYB
NIPBL NKAIN2 NME1-NME2 NMT1 NOC4L NOP53 NOP9 NOTCH2NLA NPL NR2C2 NSMCE2 NSMCE3 NT5C3B NUDCD3 NUMA1 NXF2 NXT1 ODF1 OGA OGDH OIP5 ORC5 OSBP OTUB1 PA2G4
PABPC1L2B PACS1 PAICS PARL PARP11 PCDHB14 PCDHGB2 PDCD5 PDE6H PDZD9 PFDN1 PFDN4 PFDN5 PHF23 PIAS4 PIGY PIK3C3 PIK3CA PIK3R4 PIN4 PINX1 PLEKHG4 POGZ POLQ POLR1D
POLR1E POLR1G POLR3G POLRMT POT1 POU2F1 PPP2CA PPP2R2A PPP3CB PPT2 PQBP1 PRB4 PRDM10 PRR5-ARHGAP8 PSME2 PSPC1 PTDSS1 PTGES3L-AARSD1 PTMA PTPMT1 PYURF RAB1A RAB41 RAD23A RAD9A
RALGAPA1 RANBP2 RBM28 RBSN RC3H1 RDM1 REV3L RGS13 RHBDD1 RHEBL1 RIPK3 RMI1 RMND1 RNF103-CHMP3 RNF11 RNF40 RPN1 RPN2 RPS19BP1 RPUSD4 RTCB RTEL1 RTL8B RTRAF RWDD4
SARS2 SART1 SASS6 SCAP SCO2 SDHD SESN3 SH3BP5L SLC25A38 SLC25A5 SLC43A3 SMURF2 SPICE1 STN1 SUCLA2 SULT1A1 SUMO2 SURF6 SUZ12 TACC3 TAF13 TAF1D TAF2 TBC1D10C TCEAL4
TDP2 TEDC1 TEFM TELO2 TFAM TFB1M TFB2M TIMM22 TIMM23 TIMM29 TIMMDC1 TMEM242 TMEM243 TMEM68 TMSB15A TMSB4Y TNP1 TOMM70 TPRKB TRA2B TRAIP TRMT6 TSEN34 TSFM TSLIG3B
TSPAN31 TTC4 TTF1 TTF2 TUBB2B TUBD1 TUBE1 TUBG2 TUFM TVP23C-CDRT4 TWNK UBE2J2 UBE2N UBE3A UBXN4 UGP2 UQCRC2 UQCRQ USP7 VBP1 VMA12 VMA21 VMA22 VPS16 VPS45
VPS50 VTI1B WARS2 WDR41 WDR55 WDR73 WDR74 WFDC9 XRCC2 XRCC3 ZFP28 ZMAT5 ZNF10 ZNF175 ZNF212 ZNF300 ZNF443 ZNF574 ZNF587 ZNF705D ZNF714 ZNF780B ZNF790 ZNF839 ZNF93
ZNF98 ZNHIT3
